epidermolytic hyperkeratosis 2A
Rattus norvegicus, Alliance of Genome Resources disease annotations

An epidermolytic hyperkeratosis that is characterized by blistering, keratoderma, and erythroderma that has material basis in heterozygous or homozygous mutation in the keratin-10 gene on chromosome 17q21.

Identifier: DOID:0061223
Synonyms: EHK2A; epidermolytic hyperkeratosis 2A, autosomal dominant
Parent terms: is a autosomal dominant disease; is a epidermolytic hyperkeratosis 2
Evidence codes: IEA electronic annotation

Associated genes (1):
- Krt10 (keratin 10): implicated via orthology, IEA based on KRT10 (Hsa)
